mammillary body development
Homo sapiens, Gene Ontology annotations

The progression of the mammillary body over time from its initial formation until its mature state. The mammillary body is a protrusion at the posterior end of the hypothalamus that contains hypothalamic nuclei.

Identifier: GO:0021767
Parent terms: is a animal gross anatomical part developmental process; part of diencephalon development; part of limbic system development
Child terms with annotated genes: mammillary axonal complex development (1)
Aspect: biological process
Evidence codes: IEA electronic annotation; ISS sequence or structural similarity

Genes annotated directly (1):
- FOXB1 (forkhead box B1): involved in, ISS; IEA
